Organism: Mus musculus (genes given as human orthologs)
Source: Harmonizome dataset ChEA Transcription Factor Binding Site Profiles
Set type: transcription factor binding site profile
Association: gene-transcription factor binding site profile associations from low-throughput or high-throughput transcription factor functional studies
Measurement: association by data aggregation

Genes (797):
ABHD11, ABHD13, ACAD11, ACCS, ACP6, ACTR2, ACTRT3, ADAMTSL4, ADCY7, ADGRA2, ADGRL3, ADIPOR2, ADSS2, AFAP1, AGAP3, AGFG2, AGO3, AHCTF1, AHR, AHSA2P, AKTIP, ALG13, ALG2, ALG3, ALG9,
ANKFY1, ANKRD10, ANKRD28, ANKRD6, AP1S2, AP3D1, AP4M1, APEX2, APLF, AQP5, ARHGDIA, ARHGEF39, ARID1A, ARL5A, ARMC9, ARMCX1, ARRDC2, ARX, ASB8, ASF1B, ASNS, ASPSCR1, ASRGL1, ATF4, ATOH8,
ATOX1, ATP2A2, ATP5IF1, ATP5MF, ATP6V1B1, ATRNL1, AZIN2, BAG6, BAHD1, BASP1, BAZ2B, BBOF1, BCAR1, BCL7C, BLCAP, BMP4, BRCA1, BRINP1, BTF3L4, BTK, C16orf46, C1D, C1orf159, C1QTNF3, C3orf38,
C9orf152, CACHD1, CACNG3, CACYBP, CALB2, CASK, CASQ2, CASS4, CBX7, CCBE1, CCDC106, CCDC125, CCDC158, CCDC83, CCDC92, CCN1, CCN2, CCNA2, CCNT2, CCT6A, CD37, CDC25B, CDCA5, CDH12, CDK16,
CDK5R2, CDK8, CDK9, CEBPG, CELSR2, CENPB, CENPH, CENPU, CFAP418, CHCHD7, CHEK1, CHFR, CHORDC1, CIRSR, CLCA4, CLEC16A, CLTC, CMPK1, CNOT10, COG7, COLGALT2, COMMD4, COPG2, COPS2, COX7C,
COXFA4, CPPED1, CRKL, CRLS1, CRMP1, CSE1L, CSRNP3, CSTF2, CSTF3, CTDSP1, CTF1, CTIF, CUL1, CXCL12, CXCR2, CXXC4, CYB561A3, CYB5R1, DAB1, DCAF10, DCAF12L2, DCAF4, DCK, DCLK3, DCLRE1B,
DDX11, DDX25, DDX6, DENND2D, DEPDC7, DEXI, DGKK, DGKQ, DIDO1, DIPK1C, DIS3L2, DMC1, DNAAF3, DNAAF9, DNAJA2, DNAJB6, DNAJC2, DOCK7, DOK2, DPH7, DPPA3, DPPA5, DR1, DRC8, DRP2,
DUOXA1, DUSP18, DUSP6, DYNC1I2, EBP, ECE1, ECE2, EDEM1, EFNB2, EGR1, EIF2AK3, EIF4EBP1, ELF4, ELK1, ELOC, ELOVL6, EMC2, EOGT, EPHA3, EPHX2, ERCC5, ERP27, ETFRF1, ETS1, ETV6,
EXT1, EXTL2, EYA1, FAH, FAM168A, FAM181B, FANCD2, FBXL19, FBXO15, FBXO42, FBXO5, FBXW10, FBXW2, FBXW9, FDFT1, FEM1B, FGD1, FGFR2, FHIP2A, FLRT3, FNBP4, FOXD2, FSCN1, FTL, FUT9,
FZD1, FZD10, FZD5, G2E3, G3BP1, GABRA5, GAPDH, GART, GATA6, GC, GDF3, GDF6, GEMIN6, GJA1, GJA9, GLB1, GLG1, GLIS2, GLYCTK, GNA12, GNAQ, GNPDA2, GOLGA7, GPAT4, GPC6,
GPM6A, GPR180, GPR61, GPSM2, GPX1, GRIA3, GRK6, GRSF1, GSX1, GTF2A1, GTPBP3, H1-2, H1-3, H2AC11, H2AC12, H2AC4, H2BC11, H2BC8, H2BC9, H3C11, H3C2, H3C3, H3C6, H3C7, H4C11,
H4C12, H4C3, H6PD, HAND2, HDIP1, HEBP1, HERPUD1, HES3, HEY1, HEY2, HIBADH, HLTF, HNRNPA1, HNRNPA2B1, HNRNPDL, HNRNPL, HOMER2, HORMAD1, HPX, HS3ST1, HS6ST1, HS6ST2, HSD17B11, HSPA5, HTT,
HUWE1, ICA1, ID3, IDH2, IDUA, IFITM1, IFITM2, IGSF11, IKZF2, IL13RA2, IL6ST, IL9R, ING1, INKA1, INO80, IPO9, IRX1, IRX3, IRX6, IST1, ITGA1, ITGA9, ITGAV, ITGB1, ITPKB,
IVNS1ABP, JAM2, JARID2, JTB, KANK4, KANSL3, KAT7, KCNA3, KCNA5, KCNA6, KCNC1, KCNJ16, KCNV1, KCTD12, KCTD18, KDM5B, KDM6B, KLF13, KLF15, KLF2, KLF3, KLF6, KLHL1, KLHL2, KLHL22,
KLHL24, KLHL25, KLHL28, KPNA2, KRAS, LARP7, LDAF1, LDHAL6B, LEF1, LENG8, LFNG, LIN28A, LIN7A, LMBRD2, LMLN, LOC100505767, LPAR4, LPAR6, LPXN, LRIT1, LRPAP1, LRRC47, LRRC49, LRRTM1, LSM2,
LSM8, LSR, LTBP1, LUC7L2, LUZP2, LYSMD3, MAB21L2, MAF, MALT1, MAN1A2, MAN1C1, MAP3K9, MAP4K4, MAP6, MAP7D1, MAT2B, MAVS, MBNL3, MBOAT7, MBTD1, MCF2, MCM7, MECP2, MED16, MESD,
MGAT2, MGRN1, MLEC, MLLT6, MMAB, MNAT1, MNMIP1, MNT, MOB1A, MOB3C, MOB4, MOBP, MOSPD2, MPHOSPH9, MPLKIP, MRPL42, MRPL50, MRPS33, MSH6, MTHFD2, MTMR2, MTMR4, MTNR1A, MXD1, MYBL1,
MYCN, MYL11, MYNN, MYO5C, NACC1, NAGPA, NAP1L2, NAP1L4, NAPB, NAT10, NBR1, NDUFB4, NDUFC1, NDUFV2, NEFL, NEK2, NEURL1, NEXN, NFATC3, NFATC4, NFE2L3, NFIB, NFKBIA, NFRKB, NID2,
NIP7, NIPSNAP2, NKAIN3, NKX6-2, NLK, NMB, NME1, NME8, NODAL, NOSIP, NR0B1, NR0B2, NRBP1, NTNG1, NUDCD2, NUS1, OFD1, OGT, OLA1, OLFM3, ONECUT1, OPN3, OR2M5, OR4K5, OR4N5,
OR6C65, OR9K2, OTUD6B, OVOL2, OXNAD1, PABPC5, PAN3, PARP12, PBX3, PCDHA12, PCDHB1, PCDHB5, PCDHGA12, PCM1, PCMTD1, PDE4A, PDHA1, PEG10, PER2, PEX5, PFKFB1, PGAP6, PGCKA1, PGLS, PHC1,
PHGDH, PHOSPHO2, PICALM, PIK3CA, PIKFYVE, PINK1, PIP4P2, PIPOX, PJA1, PKD1L3, PKIA, PLCE1, PLEKHG3, PLS3, PLXNA3, PLXNB1, PMM1, POLG2, POLR1E, POLR3E, PON3, POU3F2, POU5F1, PPA2, PPP1R15B,
PPP1R2, PPP1R35, PPWD1, PRAG1, PRIM2, PRKCI, PRMT5, PROX1, PRR15L, PRR5L, PRRG2, PSMA1, PSMG2, PTEN, PTGR1, PTMA, PTP4A1, PTPRO, PUS3, RAB31, RABIF, RABL6, RAI2, RALGPS2, RAP2B,
RAP2C, RAVER2, RAX, RBBP7, RBM7, RCBTB1, RCBTB2, RCC2, RCL1, RCN1, REEP3, RELN, RERG, REST, RFC5, RFK, RFWD3, RGS12, RHOB, RHOF, RIDA, RIF1, RIGI, RILP, RIMS1,
RIMS2, RIPK3, RIPOR1, RLIM, RNASEH1, RNF113A, RNF125, RNF185, RNF38, RNF6, ROBO2, RPE, RPL12, RPL3, RPL37, RPL5, RPL7A, RPP38, RPS19, RPS23, RPS9, RRAGA, RRAS, RSBN1, RSF1,
RTL4, RTN4, RTP4, RUNDC3B, SALL4, SCD5, SCGB3A1, SCML2, SEC61A1, SENP6, SERBP1, SERINC3, SERPINB11, SERPINH1, SESN2, SESN3, SESTD1, SETD5, SETD6, SFPQ, SH2D3C, SH2D4B, SHLD2, SHROOM3, SIN3B,
SIX5, SKAP2, SKI, SLC12A6, SLC12A9, SLC25A15, SLC25A25, SLC30A7, SLC30A9, SLC32A1, SLC35B3, SLC36A4, SLC38A2, SLC39A14, SLC6A2, SLC7A3, SLC9A2, SLCO5A1, SLX1B, SLX4IP, SMAD2, SMARCAL1, SMARCD1, SMPD2, SNAPC5,
SNRNP25, SNTG2, SNUPN, SNX18, SNX3, SORBS3, SOX17, SOX2, SP3, SPRED1, SPRY2, SPTY2D1, SQLE, SRP9, SRPRA, SRSF1, SRSF2, SRSF6, SRSF9, SSB, SSBP3, SSR2, STAG1, STARD3NL, STARD7,
STIP1, STK35, STK4, SUGCT, SULF2, SULT1E1, SYNGR1, SYPL2, SZRD1, TACC3, TAF12, TAF13, TAPT1, TBC1D5, TBX20, TBX22, TBX3, TBX5, TCEA1, TCEAL1, TCEAL5, TCEAL9, TCF3, TCL1A, TDRD3,
TEC, TERF1, TESK2, TFAP2A, TFAP2B, TFCP2L1, TGFBR3, TIMCC, TLNRD1, TMEM100, TMEM129, TMEM14A, TMEM164, TMEM170A, TMEM229A, TMEM60, TMEM70, TMEM74, TMUB1, TNFSF13B, TNRC6B, TOB2, TOMM34, TOR1AIP2, TP53,
TP53BP1, TPCN1, TPD52L2, TRAPPC3, TRAPPC4, TRH, TRIB1, TRIB2, TRIM27, TRIM28, TRIM69, TRMO, TRPC4AP, TSLIG1, TSPAN13, TTC12, TTC14, TTC23, TTC34, TUBGCP2, TWSG1, TXLNG, TXNL1, TYW2, UBB,
UBE2G2, UBE2W, UBP1, UBR2, UBXN4, UHRF2, UROS, USF1, USP2, VAPA, VCP, VDAC1, VIM, VPS37B, VPS45, VWA5A, WDR1, WDR45, WEE1, WNK1, WWC1, XPA, XPO7, YAP1, YARS2,
YWHAG, ZBTB33, ZBTB37, ZBTB40, ZBTB45, ZBTB5, ZCRB1, ZFAT, ZFHX3, ZFP36L1, ZFP37, ZFP64, ZFP91, ZFYVE16, ZHX2, ZMYND19, ZNF143, ZNF443, ZNF585A, ZNF687, ZNF710, ZNRF2

Gene set: SOX2-19030024-MESC-mouse
Study: PMID:19030024
